# MBIP

Organism: Homo sapiens
Source: Harmonizome dataset Pathway Commons Protein-Protein Interactions
Set type: interacting protein
Association: protein-protein associations from low-throughput or high-throughput protein-protein interaction data
Measurement: association by data aggregation

MAP3K12 binding inhibitory protein 1.  (NCBI Entrez Gene Database, 51562)

Genes (39):
- CALM1 (calmodulin 1)
- CCDC85B (coiled-coil domain containing 85B)
- CEP63 (centrosomal protein 63)
- COPS4 (COP9 signalosome subunit 4)
- DGCR6 (DiGeorge syndrome critical region gene 6)
- DGCR6L (DiGeorge syndrome critical region gene 6 like)
- DR1 (down-regulator of transcription 1)
- EPB41L3 (erythrocyte membrane protein band 4.1 like 3)
- EXOC8 (exocyst complex component 8)
- FXR2 (FMR1 autosomal homolog 2)
- H3C15 (H3 clustered histone 15)
- H3C2 (H3 clustered histone 2)
- HECW2 (HECT, C2 and WW domain containing E3 ubiquitin protein ligase 2)
- KAT14 (lysine acetyltransferase 14)
- KAT2A (lysine acetyltransferase 2A)
- KAT2B (lysine acetyltransferase 2B)
- LIMS1 (LIM zinc finger domain containing 1)
- LMNB1 (lamin B1)
- LMO3 (LIM domain only 3)
- MAP3K12 (mitogen-activated protein kinase kinase kinase 12)
- MAPK6 (mitogen-activated protein kinase 6)
- MCM7 (minichromosome maintenance complex component 7)
- MYD88 (MYD88 innate immune signal transduction adaptor)
- NDEL1 (nudE neurodevelopment protein 1 like 1)
- NINL (ninein like)
- PIK3R3 (phosphoinositide-3-kinase regulatory subunit 3)
- PLEKHF2 (pleckstrin homology and FYVE domain containing 2)
- PPFIA1 (PPFI scaffold protein A1)
- RAP1GDS1 (Rap1 GTPase-GDP dissociation stimulator 1)
- RAPGEF1 (Rap guanine nucleotide exchange factor 1)
- SGF29 (SAGA complex associated factor 29)
- SUMO2 (small ubiquitin like modifier 2)
- TADA2A (transcriptional adaptor 2A)
- TADA2B (transcriptional adaptor 2B)
- TADA3 (transcriptional adaptor 3)
- UBC (ubiquitin C)
- VTA1 (vesicle trafficking 1)
- WDR5 (WD repeat domain 5)
- YEATS2 (YEATS domain containing 2)

Link: http://www.ncbi.nlm.nih.gov/gene/51562
